Organism: Mus musculus
Source: Enrichr library ChEA 2022
Set type: target genes near binding peaks of a transcription factor in ChIP experiments
Resource: https://maayanlab.cloud/chea3/

Genes (744):
Stx16, Gbe1, Bmp2k, Dner, Pglyrp3, Gpr88, Prr16, Gramd1c, Pdc, Ipo11, Cep120, Bche, Kit, Fgf12, Zfyve9, Mex3c, Nrp2, Dusp26, Helb, Emilin3, Gpr52, Nr2f2, Sorl1, Rsl24d1, Tll1,
Cdh12, Tnfrsf11b, Spag9, Pard3b, Cacng5, Gcnt1, Grem1, Hey2, Dhx35, Cdh8, Fam78b, Ankrd10, Arhgap15, Myo5b, Foxa2, Pbx3, Slc19a3, Edil3, N4bp1, Fcho1, Hmgcll1, Il15, Psmf1, Erbb4, Hsfy2,
Adamts1, Slc35f1, Lhx8, Unc5c, Diras2, Smad2, Map3k7, Hhat, Pter, Runx1t1, Zc3h15, Bmper, Ahi1, Mc3r, Edem1, Isl1, Lrtm1, Cntnap4, Phyhipl, Fndc3a, Gpr63, Serpini2, Ermn, Bend6, Rpusd4,
Pcdh17, Ift57, Fshr, Rgmb, Lrba, Slit3, Tmc1, Fto, Scg2, Ccng1, Pigk, Rims1, Trpa1, Asb17, Frmd5, Ankrd69, Acvr2a, Gpc5, Slco5a1, Plekhb2, Gap43, Sik2, Cybrd1, Cnot7, Synpo2,
Rasgrf1, Vwc2l, Tmem38b, Bmpr1b, Trim3, Spink5, Fbxo8, Wars2, Gca, Epha7, Osr1, Ap1s3, Mctp2, Tnfaip3, Pax3, Lrrc7, Sel1l, Gpr65, Nfia, Oprk1, Mettl4, Nmnat2, Scmh1, Thbs1, Xkr9,
Vps13d, Echdc1, Cdh6, Scml2, Tmc3, Exd2, Ube2e3, Dio2, Prcp, Kif13b, Pou3f2, Sphkap, Ctnnbl1, Rab30, Pla2g4a, Hs3st1, Abcg2, Slitrk5, Anxa5, Csrp2, Capns2, Gsdmc, Stk24, Dpysl3, Tsen15,
Arf6, Ntan1, Atp6v1a, Uqcrb, Cog6, Msc, Klhl20, St7l, Thoc7, Hace1, Tnfsf4, Qtman, Nav3, Scn7a, Htr1a, Pou2f2, Adi1, Nup160, Syn3, Neil3, Grik2, Chordc1, L3mbtl3, Neto1, Tecrl,
St18, Dhrs2, Khdrbs2, Ndfip2, Gin1, Vsx1, Cdk17, Pknox2, Use1, Api5, Slco4c1, Itgb6, Efnb2, Pcdh9, Dgkb, Sox5, Ascl1, Slc30a8, Mllt3, Myo1e, Ctsl, Slc24a3, Klrd1, Klhl25, Fbxl7,
Snurf, Tyrp1, Dlx6, Cd55, Ttll7, Cxcr4, Dap, Tmem26, Grhl2, Map3k13, Ppp2r3a, Cntnap3, Irs1, Syt4, Myom2, Snx2, Syt1, Cdk5rap2, Cdh13, Nrg3, Sv2b, Haus8, Hs3st3b1, Garnl3, Dusp10,
Cdh19, Zfp42, Prg4, Marcks, Nefm, Yes1, Trps1, Spata6, Olfm4, Nars2, Rnf152, Cdh7, Sdk1, Nrxn1, Frmd4a, Susd5, Bcl2l11, Trib2, Gdnf, F13b, Luzp2, Lmo7, Kcnk9, Hpgd, Myct1,
Pcdha1, Xrcc4, Mtrr, Tmem150c, Spic, Vash1, Lce1f, Hivep2, Cfh, Ralyl, Chd6, Sesn3, Ncapg2, Vgll3, Gucy1a2, Ncstn, Galnt7, Golgb1, Tmem17, Ptprk, Dao, Ndufb3, Rrp12, Zfhx3, Spag16,
Sprr2b, Spata17, Snx19, Snai2, Nalcn, Celf2, Plxdc2, Tsn, Ncald, Slc22a23, Upk1b, Npsr1, Rerg, Rgs7bp, Pi15, Gnpda2, Gabrg1, Shisa9, Cdh9, Spock1, Pou4f1, Zswim6, Syt16, Rnf180, Sec63,
Gnal, Tmem196, FUT10, Scgn, Pdss1, Wdsub1, Dach1, Pdcd6ip, Mat2b, C1ql3, Ldb2, Vps54, Dhdds, Bcl2, Fam181b, Slc8a1, Txk, Snx16, Plch1, Nup35, Col19a1, Gphn, Wnk1, Ctnna3, Usp31,
Hsf2, Hs6st1, Rybp, Kcns2, Stk3, Kcnt2, Slc10a2, Sntg2, Tmeff2, Nanos1, Lsamp, Ugt2a2, Prr5l, Vps39, Dtnb, Tgfbr2, Gch1, Ighmbp2, Mmadhc, Cldn1, Ugt3a2, Ppp1r3a, Polrmt, Pank4, Plb1,
Slitrk6, Cwc22, Rgs5, Cd180, Fbxl22, Xkr4, Ppp6c, Aldh1a1, Stxbp6, Sry, Crispld1, Ccdc34, Megf9, Slc12a8, Fam174b, Cpeb1, Ywhaq, Dcn, Slc4a10, Nfkbiz, Dis3l2, Dsel, Ranbp3, Mrps24, Sntb1,
Kcnv1, Gpr155, Pcdh10, Cdh5, Msra, Tfg, Pth2r, Umps, Nlgn1, Pld5, Nrg1, Kctd16, Rgs2, Lrp1b, Ntrk3, Ptprz1, Stau2, Gata3, Rnf150, Mpdz, Vta1, Chchd6, Fgf7, Mdfic, Phf3,
Itga1, Trpc1, Mdga2, Triml1, Fmn2, Sp4, Pbx1, Cdh2, Acvr1c, Tbl1xr1, Acoxl, Magi2, Gpbp1, Aacs, Oxr1, Il1r1, Zfhx4, Gria2, Mfsd1, Aga, Usp9y, Tspan9, Taf1b, Kcnj3, Lmo4,
Senp2, Asrgl1, Plod2, Stard3nl, Aadat, Serpinb8, Lmbrd1, Col11a1, Jph1, Vgll2, Csmd1, Dpp8, Plrg1, Usp50, Npy2r, Mab21l2, Anxa10, Dpy19l1, Ankrd6, Cdan1, Nhlrc1, Phf20l1, Cnot6l, Cep350, Galnt1,
Nox3, Gdpd4, Fgf14, Gabrb3, Gk5, Cbln2, Pcca, Otos, Cdh15, Pard3, Mageb1, Pcsk2, Ikzf2, Ttl, Pln, Muc15, Inpp4b, Pphln1, Gmeb1, Papss1, Rag1, Sp100, Ube2a, Evl, Slit2,
Itgb1, Scaper, Ptger4, Sgtb, Rasgrp1, Lrrc4c, Pappa, Got2, Tdrd3, Cblb, Ddx18, Lrfn5, C9, Gpr149, Kcnj2, Fstl5, Ggh, Slc26a4, Sgcz, Il6st, Ccdc90b, Dtwd2, Slitrk2, Dpcd, Prkar2a,
Ube2e2, Rnd3, Cdh11, Magea6, Tacr3, Tmem18, Chrm2, Grm1, Pom121l12, Lpar6, Lcor, Pcdh20, Spock3, Klhl1, C8b, Itgbl1, Map3k1, Pde1a, Rprm, Pfkfb3, Khdrbs3, Ranbp17, B3galt2, Tmem161b, Arl5b,
Pkdcc, Acadl, Cdc5l, Mc4r, Atp10b, Sucla2, Camk2d, Nbea, Dsc3, Alcam, Pcmtd1, Efemp1, Pno1, Dlg2, Clec14a, Actr2, Peg10, Tpte, Cdh20, Fggy, Glra3, Frzb, Trdn, Ica1, Padi3,
Twist2, Eif3h, P2ry6, Tmem68, Tmtc1, Map3k5, Zeb2, Cwc27, Cps1, Fgf20, Cd47, Srbd1, Cr2, Grxcr1, Sele, Pik3c3, RBMY1A1, Psd3, Hnrnpa3, Chl1, Erap1, Ccdc7a, Bcat1, Epha6, Dct,
Insm2, Sptlc3, Gtf2e2, Cth, Cast, Clip1, Nr4a2, Sel1l2, Phf21a, Tbc1d2b, Glmn, Rras2, Ppig, Arb2a, Cdca2, Trim52, Nsun6, Otud1, Gulp1, Nrp1, Anxa1, Frg1, Prrx1, Tmem132d, Neb,
Abra, Prex2, Dcx, Hs3st5, Chac2, Lilra6, Sall1, Adarb2, Nnat, Pdcd1, Ptprm, Mgat5, Cpa5, Kcnb2, Ppp2r2b, Mthfs, Foxn3, Zfp36l1, Nmbr, Epha3, Cntn5, Sertad4, Socs6, Rag2, Tle4,
Wfdc13, Peg3, Uggt2, Rbms3, Etaa1, Arrdc3, Spry2, Ankrd7, Chrdl1, Rab28, Negr1, Sntg1, Serpinb11, Sgcd, Ttc21b, Cited2, Vcan, Ehd4, Dact1, Kcnq5, Robo1, Cxcl11, Fam171b, Fat1, Trub1,
Bicd1, Atp2b1, Spg11, Nckap5, Plcb1, Wnt16, Kcna3, Mmp16, Serpinb13, Wrn, Unc5d, Nkain3, Gpc6, Cylc2, C2cd4b, Disc1, Nedd1, Slitrk1, Dapk1, Litaf, Sp140, Wee1, Spopl, Bmp2, Fam3c,
Rnasel, Fam124b, Kctd12, Cgrrf1, Galnt5, Calca, Cd48, Ppfia2, Rpl10l, Colec10, Hand2, Usp25, Sox6, Pax9, Smc2, Hmcn1, Dapl1, Zc3h6, Clstn2, Gnao1, Ccdc85a, Hnf4g, Olfm3, Nfib, Pde4d,
Slc14a2, Csgalnact1, Epcam, Pop4, Epha4, Anapc1, Gabra2, Rrm2b, Pld1, Kbtbd8, Bace2, Slc25a21, Sema3a, Nat1, Fst, Atf7ip2, Naf1, Hapln1, Acbd5, St6galnac3, Mex3b, Spats2l, Msr1, Mef2c, Steap1,
Fkbp6, Ank2, Rrp15, Ctnnd2, Kif26b, Gpm6a, Iqcg, Mbd2, Itga6, Anxa2, Rapgef2, Slc5a7, Il22, Eml6, Ugt1a9, Galntl6, Mettl14, Slc39a10, Kcna4

Gene set: ZFP57 27257070 Chip-Seq ESCs Mouse
Study: PMID:27257070
